Organism: Homo sapiens
Source: miEAA, miRWalk GO mature

microRNAs (9):
- hsa-miR-132-3p
- hsa-miR-18a-3p
- hsa-miR-99a-5p
- hsa-miR-222-3p
- hsa-miR-877-5p
- hsa-miR-335-5p
- hsa-miR-193b-3p
- hsa-miR-30d-5p
- hsa-miR-10a-5p

microRNA set: GO0006659 phosphatidylserine biosynthetic process
